Hereditary motor and sensory neuropathy type 5
Homo sapiens, Orphanet rare diseases and associated genes

Hereditary motor and sensory neuropathy type 5 is a rare axonal hereditary motor and sensory neuropathy characterized by slowly progressive distal muscle weakness and atrophy with or without sensory loss resulting in difficulty in walking, foot drop and pes cavus, that may be associated with pyramidal signs (extensor plantar responses, mild increase in tone, brisk tendon reflexes), muscle cramps, pain and spasticity.

Identifier: ORPHA:64751
Parent terms: is a Autosomal dominant hereditary axonal motor and sensory neuropathy

Associated genes (1):
- MFN2 (mitofusin 2): disease-causing germline mutation(s)
